TG(24:1(15Z)/20:1(11Z)/20:5(5Z,8Z,11Z,14Z,17Z))
Homo sapiens, Harmonizome dataset HMDB Metabolites of Enzymes

Link: http://www.hmdb.ca/metabolites/HMDB52105
Set type: metabolite
Association: protein-metabolite associations by manual literature curation
Measurement: association by literature curation

Genes (34):
- APOE (apolipoprotein E)
- MOGAT1 (monoacylglycerol O-acyltransferase 1)
- MOGAT3 (monoacylglycerol O-acyltransferase 3)
- APOA5 (apolipoprotein A5)
- PNLIP (pancreatic lipase)
- APOB (apolipoprotein B)
- CETP (cholesteryl ester transfer protein)
- DGAT1 (diacylglycerol O-acyltransferase 1)
- PNPLA4 (patatin like domain 4, phospholipase and triacylglycerol lipase)
- MOGAT2 (monoacylglycerol O-acyltransferase 2)
- PNLIPRP1 (pancreatic lipase related protein 1)
- APOC3 (apolipoprotein C3)
- CD36 (CD36 molecule (CD36 blood group))
- LIPE (lipase E, hormone sensitive type)
- CPT2 (carnitine palmitoyltransferase 2)
- LIPG (lipase G, endothelial type)
- PNLIPRP2 (pancreatic lipase related protein 2 (gene/pseudogene))
- LIPC (lipase C, hepatic type)
- MGLL (monoglyceride lipase)
- SLC27A1 (solute carrier family 27 member 1)
- LIPA (lipase A, lysosomal acid type)
- LPL (lipoprotein lipase)
- MTTP (microsomal triglyceride transfer protein)
- P4HB (prolyl 4-hydroxylase subunit beta)
- LIPF (lipase F, gastric type)
- DGAT2 (diacylglycerol O-acyltransferase 2)
- APOA1 (apolipoprotein A1)
- CPT1A (carnitine palmitoyltransferase 1A)
- CPT1B (carnitine palmitoyltransferase 1B)
- APOA4 (apolipoprotein A4)
- CES1 (carboxylesterase 1)
- PNPLA3 (patatin like domain 3, 1-acylglycerol-3-phosphate O-acyltransferase)
- PLB1 (phospholipase B1)
- CEL (carboxyl ester lipase)
